dna
Homo sapiens, Harmonizome dataset GAD Gene-Disease Associations

disease cluster belonging to disease group other (Genetic Association Database)

Set type: disease
Association: gene-disease associations curated from genetic association studies
Measurement: genetic association by data aggregation from genome-wide association and other genetic association studies

Genes (9):
- UGT1A1 (UDP glucuronosyltransferase family 1 member A1)
- UGT1A10 (UDP glucuronosyltransferase family 1 member A10)
- UGT1A3 (UDP glucuronosyltransferase family 1 member A3)
- UGT1A4 (UDP glucuronosyltransferase family 1 member A4)
- UGT1A5 (UDP glucuronosyltransferase family 1 member A5)
- UGT1A6 (UDP glucuronosyltransferase family 1 member A6)
- UGT1A7 (UDP glucuronosyltransferase family 1 member A7)
- UGT1A8 (UDP glucuronosyltransferase family 1 member A8)
- UGT1A9 (UDP glucuronosyltransferase family 1 member A9)
